# CCRT CEM

Organism: Homo sapiens
Source: Enrichr library NCI-60 Cancer Cell Lines
Set type: genes highly expressed in a cancer cell line relative to other lines
Resource: http://biogps.org/downloads/

Genes (2129):
LAPTM5, CD3D, ADCY1, COPA, DNAJC6, CD58, KRT76, NCOA1, SEMA3E, RGS1, MBD4, CD2, PBX2, SORCS3, SLC6A2, ARNT, PLCB1, PARD6B, F7, SC5D, ILF3, FOXO4, BCL2, ZBP1, AQP6,
MSH3, SHCBP1L, TOR1A, POLL, ZPR1P1, DENND2D, API5, OR5I1, SPEF1, PRKD2, GPR85, NUP50, NOP53, OLFM4, HDAC7, LRRC19, ADCY2, TMPO, RECK, GPR162, NFKBIB, GTF3C4, NCR2, SPOCK3, PRKAR2A,
SFTPC, RNFT1, ATP8B3, KDM5C, MYL10, EFCAB11, AP1B1, TROAP, POTEKP, TNNT2, HAUS2, BMP10, SLC22A6, MYH8, ITGAM, TNNI1, ACOX1, SYN3, TOP1, DRC8, ARMCX4, BRPF1, ZSCAN12, TRAV8-3, CACYBP,
ZNF292, BRD3, PRKN, NOP56, RBM12B-AS1, IL13, ELK1, RHOG, XRCC1, DDX24, DDC, BICRA, PSD4, LIG4, PNLIP, PLN, SORBS1, USP4, NFKBIL1, FLT1, AKAP5, OR10H3, KLHL9, RASAL2, PFDN4,
SCARF1, IFNAR2, ZNF277, CPM, MYOZ2, CCT8, XPNPEP1, ZSWIM8, NOVA1, SYT12, BCKDHB, NPPA, ZNF444, CRISP1, CCNF, RAP2C, POMC, IST1, ICAM3, EEA1, ALDH1B1, MRPS11, KIAA0485, LOC1720, TTPA,
CBFA2T2, LCK, MAPRE2, CSHL1, COMT, NPIPA1, PVR, ZNF84, SYCE1L, HTR5A, LINC00260, JAK2, ESRRA, AKAP11, RAC2, CDH20, TLR8, SLC6A6, FASTKD4, KIR3DX1, F2RL2, COL14A1, LMO4, HAUS5, ZNF22,
ITGA4, P2RX6, UBB, PLA2G1B, PAK4, ASF1B, LOC100130331, PCSK7, UGT2B15, MADCAM1, ATG3, SERPINA10, APBB2, KERA, ZNF816, CD8A, UBE2L6, ISG20L2, MPP3, MSX2, R3HDM2, ITGAX, SLC25A31, TBCE, KLK13,
CNTN6, FAM30A, TRD, ARAP1, RBBP6, ALDOB, LOC100129410, PRB3, LTK, TOX4, JAG1, IFT27, ABHD6, MRE11, CCDC28B, NT5M, RNF39, ZNF629, ZNF254, PRDM1, NPAT, SLC15A1, HFE, GTF2H3, NAB1,
SLC9A2, ADD2, PMCHL1, SEPTIN9, SH3BP2, PGF, DIAPH1, PILRA, CLCN7, WSCD2, NUDT1, FBXO40, CST8, ZNF611, TRAF3IP2, EPB41L4A, CYRIB, CA10, RNF17, LLGL1, DEFB4A, MYLK3, UMPS, BTC, AHI1,
GNAS, GNA15, TAP2, TMEM164, DHRS7, DPPA4, MYO15A, ACTN2, GDPD2, H1-1, ZNF335, ARHGEF12, TSFM, LOC100294102, PLA2R1, RASGRP2, TIMM8A, SLC25A11, ARPIN, FBXW10B, FANCI, EVX1, CIZ1, PDE4C, IL17A,
GPSM3, FGF21, KIAA0509, ZNF155, DPEP2, INVS, KNL1, CLASRP, RND2, SNRPA, ATF6, CFHR2, PRDM10, CROCC, NNAT, PDE6C, FAM106A, CD84, H4C8, ZNF749, MMRN2, TLL2, PLEKHM1, UBE2D1, FASLG,
KIR2DS2, ELOA2, OR2H2, ADRA1A, HECW1, LOC171220, CDV3, PLA2G5, MYF5, MPL, BTG4, PHF7, UBXN1, B4GALT4, CTRC, PDE6D, ST8SIA3, IL17RA, H2AC17, ACSL6, SNUPN, HPSE2, DAB1, PSG11, UBE3A,
ARL2BP, HTR3A, CAPN10, LOC100289053, KCNG1, PTCH1, FRG1, TSR3, VEZT, CLEC10A, ITSN1, ZNF419, LRIT1, INS, PIN4, EMID1, H3C12, HTR1D, H2AX, EYA3, ITFG2, CDADC1, AP5S1, TRIM10, SRCAP,
TAS2R16, IBA57, BCL11B, KAT6B, BUB3, FAM182A, PPP6R1, ALOX15B, PAFAH2, ZNF480, TMEM63A, FGFR2, GNRH1, IFITM1, HSPA6, ABI2, LOC728142, H2BC3, CTBP1, CRHBP, CD47, IRAK4, RGS12, UBQLN3, SEC63,
PWAR5, ZNF234, CELA3B, SIRT4, CDC25C, ZBTB7A, RTCA, NDRG3, PZP, AMELX, P2RY4, CD1C, OVOL2, UTRN, RAD17, YARS2, TSR2, CORT, POSTN, CEACAM8, DGKA, DLGAP1, HTR4, ZNF426, KLHL24,
TNMD, STX10, NOX1, FAF1, XPNPEP2, SLC1A7, TSPAN32, PACS1, NIN, ZNF688, MUC5AC, OGG1, BLZF1, LRP6, TAF13, MTOR, PIK3R4, ZNF613, PLCL2, CATSPERB, ADAM12, DYRK4, IL15, ABCC8, RSRC1,
CAT, APOBEC3F, PNMA2, GNL1, SH3PXD2A, DEF6, PSORS1C1, TRIM26, POLR2C, RNF10, ESR2, GLRA1, SPRR2C, SAFB2, SLC16A3, KCNJ13, DOK2, ALDH1A2, H2AP, ZNF362, FAM224A, PPP1R16B, RALGAPA1, SNRNP200, GBF1,
LILRP2, HAND2, NAV3, PAK5, SAFB, LY6H, LRP1, FAM222B, SLC44A1, ZNF205, C3orf36, SPIDR, CEP104, UBE2W, POU2F2, LOC100128640, VAMP1, TRIM38, S100A12, ASB4, RPS9, AVIL, DTNA, PPIL6, HIF3A,
ADH1B, DFFA, SCAF11, ICA1, ZC3HAV1, PHF2, SLC12A5, USP39, SMAD1, PKD2L2, GSS, MAP1A, METTL5, TAF1B, CEP97, ARIH2, PRPF31, AQP7, PLEKHO1, AZU1, C8A, ANKMY1, LRAT, KRT19P2, MDM2,
ZNF512B, LOC100288679, CFAP410, FEZF2, FAAP24, ACIN1, SPRY4, CSNK2A1, GP1BB, PBRM1, STMN1, EDRF1, ZNF549, SPTLC3, EXPH5, APP, CDH4, CFAP43, OSTF1, XRCC4, ZNF3, CLCA3P, CDC14A, ZNF384, LILRA2,
FZR1, LOC100287387, TSBP1, C11orf16, COPG2IT1, EVI5, SYT13, LDLR, DPYS, CELF2, FDPS, MYH1, TEF, SAPCD1, GP6, CCDC71, RHPN1-AS1, SQSTM1, ZNF81, LYVE1, LOC399491, SMARCD1, AFF1, ARHGAP26, LRRC8B,
SLC8B1, FLJ11292, CDK13, SLC11A1, KRT85, PCSK2, HPCAL4, DSPP, SUMO4, UNC93A, DHRS12, HLA-F, BLTP3B, SGCD, TASL, NRP1, MAP2K5, POLR2A, DAPK2, CDKL2, MUC6, CA3, CCR3, STK4, UBE2C,
ABCB9, CYP2C9, DGKE, PTN, POGZ, LIMS2, PCDHB17P, RNPS1, CHRM2, TMEM50A, CHMP4A, LOC441204, GDF2, FAM66D, KIF2C, CFHR4, MAN1A2, ALDH3B1, CYFIP2, GPATCH8, DIDO1, ALPK1, E2F5, CHD4, PURA,
GK, FEZ1, MRPL28, SH2D1A, MTAP, CEACAM4, TRA, RIMS2, NKTR, SELE, ITM2A, RREB1, RPA1, IQCC, RHOH, TTF1, NFYC, AGTR2, ZSCAN9, GNL3LP1, GADD45B, CACNA1G, NAT8, PCDH7, VSIG4,
WNK1, AFF2, KIR2DL2, SREK1IP1, USP7, EPCIP, TCF25, CCZ1, GCN1, GTF2F1, RAB3GAP2, SMARCA1, PTBP1, TIGD6, LOC202181, MR1, ADCY3, CD1A, SNCG, SGSM3, NSUN5P1, RBP4, HSF4, CYP2A7, HUWE1,
ZMIZ2, BPNT1, KIAA0408, MYH13, ACSM5, CHTOP, PLCH1, CNGA3, OR2H1, RANBP1, SEMA7A, TMX4, OGN, TCP10L, PPP4R3B, ECE1, SEMA4D, PVRIG, NAG18, TCAF1, DRD3, HEXA-AS1, GP1BA, DOCK9, LRTM1,
ARHGAP4, PTPRB, TMC7, ZNF222, LSM14B, APOL2, BUB1, CNGB3, RBMX2, CD7, RAD23B, LOC100289042, GNAT2, APOBR, TMEM212, PTPA, TSHZ2, EPN1, RAB28, PTPN6, KCNJ5, FLJ40330, ELAVL1, KCND2, CPT1A,
SMARCA2, ZNF117, KRT38, FGF12, DHX30, CTRB2, CACNB4, CEP295, SLC15A2, VDR, VPS4A, ERN2, NLGN3, PTPRCAP, RUFY3, SPAG11A, NGLY1, CD68, HLA-DRB4, TSSK1B, CYP2C8, ZMYM5, KCNA3, MTM1, LOC100288178,
POLG, DUS1L, ETV7, COMMD4, NFYA, PATJ, PDIA2, RARA, JARID2, LEF1, KIAA0040, SNTG1, GNAI2, PELP1, RPS6KA1, TFAP4, MAPK3, NF2, AKAP13, RAB27B, ESS2, RPL7, NPHS1, GABARAPL3, TMEM109,
FCN2, NPAP1, CHRNA1, GZMA, RCE1, GCDH, KHDRBS2, SNW1, DTX3, MIOS, SRSF10, TAS2R10, SYNPO2L, NSD2, ADRB3, PDCD6, LOC100133321, RAB8B, BUD31, BCAS1, TRAT1, HPGD, UBE2N, DCAF7, MEFV,
DMP1, NEUROD6, DENND1C, LPAL2, LDLRAD4, SART1, RUSC2, TRIM25, UCP2, SLCO1A2, TBC1D30, SI, MAP3K10, SNCA, STK24, SHANK2, GRIK1, LAMB4, NECAB3, XRCC2, DUX4L8, GHRH, NOLC1, RBBP4, ZNF471,
SMG7-AS1, SLC22A1, SPG21, RPLP2, MYOZ3, KIAA0232, PPP2R5B, LOC729580, NFX1, ELAC1, EXOC6B, CSN2, H4C3, DHPS, SRF, OPHN1, LINC01963, AKAP8L, HAMP, DUOX2, SBNO1, GTPBP10, MGC31957, PCDH1, CD209,
ACTA2, TCAP, ZNF391, SNAPC3, ZXDB, CLDN18, ATP2A3, MACROH2A1, SLC26A1, TEX12, HES2, YTHDC1, KIR2DL5A, H1-6, MAPRE3, ABO, TEK, ZNF10, ADRB1, MAN2B2, LMAN1L, LRRC37A2, GUCY1B2, PTPN2, CLK3,
AAMDC, POM121, ARHGEF28, UTP14A, DAG1, CEP152, REPS1, SATB2, TLE1, SIGLEC8, SEMA4A, IGKV4-1, KAT5, MED16, LOC100293532, GTPBP1, HOXC8, MS4A3, TTLL5, GAPDH, CTSW, IRF2BP1, LOC644450, PCDHGA1, DAZAP1,
SATB1, CNOT3, SZT2, ADD3, PDGFB, PLAAT2, NAAA, PVT1, GNRH2, PDE1B, FYB1, TMC6, HERC4, TBX1, CD22, ALDOAP2, LOC100287590, SPTBN4, VHL, GCNT4, PRKCB, PHF24, MSI1, PEX16, KDM4C,
IPPK, KDM2A, LUZP1, IDH2, GPLD1, CCKAR, LAG3, DUSP7, LOC100131532, ABCA6, MAX, GLP1R, IFNA21, SMAD5, LOC29034, E2F2, COL4A3, ITGB2, TRPC3, KATNB1, FKBP8, ADAM20, DAGLA, ATXN8OS, ZMYM6,
ZC3H7B, ATP9A, IGLV4-60, ARFIP1, KRI1, RARB, SKIL, MAGI1, ARHGEF15, KIF22, ZNF197, MGAT4C, TRAPPC14, CYP2U1, BTBD8, CEP41, MAP1S, SFPQ, RBMX, ARMC7, CCNT1, DNAH3, ZNF236, TTC39A, GCM2,
CEP350, ARMC6, NCKAP1L, LOC728498, CEP290, SLA, KIR2DL3, PPP4R3A, TNK2, PSMD5, CYP11B2, DOCK10, NPR1, EGFR, SRRM1, TRGV5, RBM26, ZNF44, ZNF667, CTNS, NHLH1, ADCK2, TRIM28, HADH, IDUA,
UTS2, LOC100293679, PTPN22, NDRG2, ZFP36L2, DPEP3, PLCD1, MAP3K7, CFAP68, SLC28A1, APAF1, LRRC41, TUT4, SEPTIN6, ZNF674, NUCKS1, ZNF85, SOCS7, MS4A2, GPR3, S1PR2, NACA4P, FRMD4B, ANKRD53, SRRM2,
POU5F1B, PARP8, CACNA1I, ACVR1B, RUNX1, LOC100288496, RRN3P1, KLF12, FOXP3, GABRR2, PARVA, EMILIN2, TPR, NOCT, TINF2, CYLC1, IFNA4, SLC39A9, STX16, PCNX1, SP100, FMO6P, SPATA7, PCDH11X, MEPE,
TMEM209, TNRC6B, RFX5, SLC13A1, NMT2, VPS52, DNAH2, ALDH6A1, SLIT3, MYOG, PPP1R3A, VPS13B, CEBPE, RIF1, THOC5, MEX3D, KIF25-AS1, SNRK, KIR2DS3, IGH, PRKAR1B, POU6F2, MAPK12, MYO7A, ZNF701,
ARHGAP44, RPL26, CXCR6, CYSLTR1, ADA, DST, CEBPD, IL5RA, RNF32, NPY2R, PTCRA, GUCA2A, ARHGAP45, NIPAL3, H4C2, ADH1C, PRKCG, LOC51152, CLCN4, ASIP, MAPK8IP3, IRF4, LOC100129648, LOC203510, CCND3,
CD2BP2, NSUN5, LEP, PDLIM5, RAD21L1, HCRTR1, TET3, LOC647070, SAMD14, B3GALT2, MRTFA, FHL5, SMCP, TRPV6, EPOR, MSMB, GPR52, VPS39, ZNF814, MORC1, POLA1, LST1, CORO1A, SPN, KLHL23,
SMC2, OGFR, MED12, PRRC2C, CEL, OXCT2, LOC645961, SNRNP70, DOCK2, CCL7, MYO9B, RALY, GPR135, SPTAN1, SCMH1, LMF1, NRF1, RSPH6A, EGR4, CRP, MKI67, BRS3, CD5, MUC3A, HCN4,
FCAR, LGALS8, RALB, KANK3, MTHFS, MINDY2, IL1RN, TK2, DCLRE1C, CGGBP1, SNTB2, ZBTB17, FLJ21369, KDM4B, PLCG1, AIF1, PML, HNRNPH3, EPM2A, FBXO4, GSK3A, GMIP, CAMK2B, UBXN2B, KIF24,
ACKR4, ZNF350, ZNF440, PPP2R1B, ZNF79, RGS6, DHDDS, REEP2, BRWD1, TNFSF8, SMARCE1, FBRS, SLCO1B1, PATZ1, IFNA6, HOXA6, FAXDC2, PRKAB1, CHD5, CCDC30, ACLY, CNTN5, CEP63, PLK4, SLC25A16,
RNF6, SNX27, FOSL2, KPNA6, DENND3, BLTP1, DNAJC4, VAMP4, RBM12B, RAPGEF3, DDX11, ST3GAL2, LYL1, CRYBG2, KCND3, DECR2, PRR11, NOP14-AS1, IGFALS, GRIA3, TBX5, SETD2, CRCP, MTRF1L, RAB2A,
SPAG8, STRADA, LOC652493, IKZF2, ZNF331, CDY1, ZFHX2, TBL1Y, DCC, PTGER3, TOMM40, ITGA2B, HR44, KCNH6, PTPRT, ATG13, EP400, CCL5, HLA-DOA, ITGB3, TCF7, IGSF6, PTPRA, RBM39, CD3E,
ZRSR2P1, BRCA2, LZTS1, TERF2IP, COX10, CALCA, ACTN3, SEC23IP, CRISP3, ZNF415, CYP3A7, MYRIP, GABRR1, KCNC1, LOC100287927, KRT1, PSMD4, CLEC4A, GRP, MTHFR, ST6GAL1, BMP8B, TUT1, PSMB2, PIK3CB,
KIAA0894, NCAPD2, CRIP1, ZNF225, ZNF253, SERPINB10, NSD1, HNRNPUL1, GRK6, DCAKD, OPRM1, PAK2, ZNF675, LOC80054, PRIM2, CNOT4, TIMM17A, RPL37A, SMARCA4, MBNL1, DKFZP434C153, SASH3, SMARCC1, ASCC2, POLH,
BLM, KLRC4, MINK1, ADAM5, CHRND, SETDB1, SIGLEC6, PCDHGA3, THPO, WT1-AS, CPTP, MYCN, EIF4G2, BBLN, RFPL1, NKX2-5, YLPM1, YES1, MAGEB3, NSUN6, CD3G, MCF2, ZNF80, L2HGDH, LINC00652,
KIAA1659, MYCNOS, KANK2, GNAT1, EPHB6, EDEM2, HCFC1, RAB11FIP5, HAGH, LOC100287008, FUT6, PRKAG2, KIR3DL1, MYL6, PIN1P1, AGAP2, NEUROG1, ACKR5, CSNK2B, NPVF, RNLS, BLMH, CHMP7, MRC2, DAPP1,
HNRNPD, SLC22A11, IDH3G, MBD3, RFX1, PLD1, AKAP4, ZFPL1, HNRNPC, ESPN, AGO4, LINC00597, PHF3, OR7A5, TMT1A, ZNF287, ZKSCAN4, ACSBG1, TYMP, TCF15, ZBTB1, KIR2DL1, GNPAT, SUN1, MEF2D,
MAP2K7, MVK, TCL6, CACNA1S, INTS1, POU3F1, CCHCR1, CXCL13, TCF3, CDK5RAP3, PIP4K2B, NRL, GSE1, PNLIPRP2, RFPL3S, LOC100272228, CEP135, NCR1, COL8A2, KLK10, ADO, SLC34A1, MKRN3, RBM34, NBN,
CC2D1A, MOBP, LETM1, SVIL, GJB3, MBTD1, ADRA1D, CA1, KRT8P12, PRKCSH, NFASC, SKAP1, DLEC1, AGER, CTNNBL1, CYP2E1, SLC22A8, TYMS, MED1, CAPN6, CWH43, CCDC144A, BBOF1, CYP2A13, LOC100289563,
TAF4, PCM1, KLHL28, HP, ADAM22, HNMT, P2RY10, NFATC1, ZNF93, RBM15B, SLC19A4P, KAT8, LILRB3, TRMT61A, POM121L9P, KMO, ZRSR2, TMEM259, TYROBP, PARP16, GJA3, GABPB1-IT1, CLTA, CFB, SRPK3,
PPDPF, B4GALT7, PAICS, UBE2NL, PLEKHS1, ATP6V0A2, PDLIM4, LRRC40, ATXN10, RPS6, TF, RAB8A, MED25, TSGA10, NFKB2, TSR1, SEC24C, LOC100289109, NUP88, TTC3, ZNF343, ADGRB1, NPIPB15, GLE1, ST8SIA4,
CRAT, RRP1B, LILRA4, OTOF, CCL17, SIRPB1, TAPT1, GTPBP3, DNAH6, THNSL1, KRT31, UNC13A, PON1, NPY6RP, JRK, LOC100129656, PLEKHG3, FAM153A, SSRP1, PRDM9, GIGYF2, ELOVL5, SLC4A7, LIME1, IKZF1,
IDS, SPAG5, ZNF528, SIPA1L1, CNTNAP2, CCDC9, RNF25, FKSG49, SMC1A, TNPO3, IQCK, TERF2, CDR1, ITGAL, KCNQ4, GAST, EVL, SEC23B, MROH9, TRIO, EDDM3B, DAXX, THAP9, CBLN1, NCKIPSD,
ATG16L1, FMNL1, TNPO2, IK, TUBB, AKAP7, XYLB, FXR2, ADCY10, RAD21, COX7C, SYT5, SUZ12P1, SYDE1, MGC13053, GOLGA3, CLTC, PPARD, SLC22A7, PQBP1, NACA2, LOC286434, WIZ, PNO1, KCNA10,
RNF216, NEURL1, RANBP3, MACF1, ACOXL, LMNA, LPA, CSNK1G1, SPTBN2, H2AC15, GRIK2, RAPGEF2, HDGFL3, PDCL, KRT12, THAP3, SNX11, UBE2B, GMEB2, NOL10, HSD3B2, BPY2, TPSD1, UBN1, DDR1-DT,
PAX2, VIP, NR2E3, KANSL1L, SRSF7, ROBO3, THOC2, TPMT, DNAJB12, MYH2, RASL12, TRPC7, RPL5, LOC257152, RUNX2, PSG1, MSL2, SCAND2P, ZNF839, TRBC1, CYP4F8, PRMT2, ARHGDIB, PCYT1B, INF2,
PRKCQ, PCDH11Y, COA1, KCNQ1DN, SMIM14, SIRT2, ARFRP1, TRAF2, INO80B, NUSAP1, CAPRIN1, HNRNPM, RABEP1, ARSD, MNMIP1, ENOX2, PRDM4, ITSN2, FRMPD4, PEAK1, ESR1, CRYBB3, HTR2A, THRA, GNG13,
CNPY3, NPEPL1, HROB, TNS1, MEGF9, MYH11, UMOD, CALM1, CACTIN, SLC25A44, CARHSP1, TRO, FUZ, ZFYVE26, GNRHR, SCD5, FAM182B, SRRT, MGC12488, PIK3C2G, GTSE1, HNRNPUL2, APOBEC3G, GAD2, CD6,
DR1, HSD17B3, ZNF442, LOC100129500, HSD3B1, CFLAR, PCDHA2, F11R, AFG2B, ROCK2, TBX6, CASS4, FRMD4A, ENGASE, SETMAR, MUC8, ACACB, SPMAP2, WNT2B, INSR, RWDD3, DIAPH2, FUT9, GRSF1, PPP6R2,
ST14, TOP2A, SETD1B, RALGPS2, CBX5, TSPY1, RABGAP1, HCG2P7, INKA2, GALNT6, ACO2, ADAM3A, ARL4C, PF4V1, RHEB, KCNE2, LAIR1, FPR1, GDF10, NFATC3, BAZ2A, RBPMS, CHD9, ST3GAL6, CD99,
MBTPS1, PODNL1, PBOV1, SNAPC5, ZGPAT, KCNA2, CEACAM3, PTBP3, SEMA3B, ITIH4, DCAF1, ZNF665, PRB4, GLRA3, AMHR2, SPI1, KCNJ6, SLC2A4, SUGP2, COL10A1, ARHGEF7, PYY2, RHO, NFATC2IP, UBTF,
TP53AIP1, ARID1A, PDE4B, CRISP2, SLC5A12, HNRNPU, NOTCH1, CLDN17, SMARCA5, RAPGEF4, PSME2, SLC22A13, CALML3, CRHR2, AGBL3, FGF16, GABBR2, SFSWAP, PRDM14, USF2, IFT74, GPI, CHAF1A, BTBD7, TMSB4Y,
ABHD5, C8orf44, B9D1, DDX3X, TEX11, ICAM2, LARGE1, OGT, ADRA2C, POU6F1, MIA2, PKD1L1-AS1, SCAI, SLC39A8, CLDN8, THAP4, ZNF208, R3HCC1, PRL, KCNF1, SIT1, UCP3, PTPRC, RXFP3, LAMA2,
PMS2P3, ZNF385D, IL12B, OCM2, KIF1A, SEC24D, SLC35F5, ZCCHC14, SCNN1A, CA5B, ABCD2, PHF20L1, CD160, BIN2, MED13L, ASMT, SMAD6, ZNF407, SMG1, PADI4, GRIN1, ATXN2L, GNGT1, NDUFAF5, CLEC11A,
AP4S1, TAF9B, PART1, COX11, UTY, PTMA, MAPKAPK3, MYBL2, PPEF2, MCF2L2, MAST2, ING1, NPY4R, NKIRAS2, HMGXB3, CDK6, LOC646934, GRM8, CACNB2, MINAR1, C2orf68, SIRT5, P2RX1, MEP1B, ZNF157,
R3HDM4, ASB8, LRCH4, ALS2CL, RNASEH2A, ATXN3, LILRB2, SMR3A, CYP1A2, RAD51, HEMK2, GPR22, POLR2J4, ABCG4, SLIT1, ELAVL3, CALM3, DOHH, ZNF492, ZNF257, ZC3H4, NPAS1, NUCB2, CHI3L2, GLYAT,
UBE2I, MIIP, PNLIPRP1, ATP2B2, HDAC6, DSTYK, KAZN, ZNF780B, RPS28, MDM4, RPS6KA6, CRYGC, BMP6, GPATCH4, STAT5B, SUPT20H, AGFG2, CDK5RAP2, SNX29P2, DLGAP2, WFDC8, DOCK5, LTA, KIFC1, USP53,
RPGR, RAB33B, LOC100288944, CYP11B1, PRB1, SEMG2, PRX, HAP1, MAP3K2, CBFB, CA4, SET, GOSR2, NOC2L, STN1, EPHB4, NPR2, ORC5, FUS, KCNB2, DAZAP2, ALDH7A1, ERO1A, GOLGA8A, RPE65,
L3MBTL1, RBMY2FP, KCNJ1, PHF8, TM9SF4, ZBTB39, LDB3, TNFRSF25, DENND2A, C19orf53, SRPX2, PCDHGB6, PTH, ACSM1, MYT1L, CCL27, CD82, SERPINB13, MUC2, HP1BP3, LOC26102, SPTBN1, ARFGAP1, GPALPP1, DYRK2,
PRPS1L1, LARP7, ZNF91, RERGL, OPRPN, GVINP1, PDE12, SAA3P, MTMR3, KIR3DS1, LPAR4, CST5, RGS19, ZNF160, KCNQ3, CRYBB2P1, RNPEPL1, TCTN2, TNR, VPS16, RAD54B, FOXK2, SRPK2, MCM3AP, TAOK2,
AFDN, GNAQ, LOC392555, ZNF669, TMCO1, CXCR2, GRK2, SLC24A1, SRC, EDA, RECQL5, RAB3IL1, HTR7, APPBP2, ADGRB3, CSTPP1, GUCA1B, C6orf15, SOX14, PI4KB, P2RX3, CLCA2, MSH4, C9ORF38, HOXB1,
ATF7IP, SFRP5, FUT7, RRP8, MCM5, FABP2, LRRC23, HMGA1, CDKL1, PTPN7, CCR4, ERG28, BMPR1B, ATP1B4, MSTN, CENPO, TERT, RBM17, EDDM3A, ARL4D, ASIC4, EPHA3, PEX5, PHLPP2, XPO7,
GTF3C5, TRIM14, AMN, NUP214, CSRNP2, LIMD1, DHX34, TOX, CLEC4M, ST20, LUZP2, ZZEF1, CYREN, SBSPON, DKK3, DUS2, KIAA0586, KIR2DS4, GMPS, SLC14A2, CDHR2, MLLT10, TMUB2, OR1E1, GRM7,
CABIN1, MCF2L, RPL13, PIGO, PIK3CG, CCL18, FAM111A, EMSY, SEMA6C, CYP39A1, SF3A1, TNP1, TSPAN7, POU1F1, LMBR1L, NCOR2, CD244, UNC45A, MCM7, FBXL2, CLN8, MRPL57, ARVCF, IBSP, HABP4,
SPATA1, EIF4B, IGHA1, GGTLC2, ANP32A-IT1, TRBV10-2, ARL6IP4, HADHA, LOC100293871, TMEM144, PPARA, ZNF609, MAPK8IP2, PLEKHA2, ONECUT2, XCL1, TFPI, TRMT5, CD4, GIT1, IL5, ZFP36L1, ADAMTS8, NIPAL2, FURIN,
SRSF1, LHCGR, LOC57399, PHLDB1, CAPN9, RS1, SLC22A14, TANK, PGGHG, FUT5, HNRNPR, STAM2, OR7C1, DOP1A, IL32, PRPF18, HRG, TFDP2, TGM4, CNGB1, BTF3P12, TNFAIP8, FLT3LG, PCDH12, ATF2,
SF3B1, AP3B1, CENPF, SPRR1A, VRTN, LRRFIP1, CCL23, ZNF141, TLL1, MYH3, POLE, AAK1, CPN2, MTA1, HOXB3, AKAP8, FNBP1, DGCR11, NGDN, PKNOX1, NFATC4, CIC, ACRV1, GRIA1, FGL2,
CFAP70, ANKRD7, GMPPB, CCR8, CTDSPL, SLC26A3, CDC5L, IL37, TBR1, PLK3, PDLIM7, RAB7A, KRAS, APOA4, TCTN3, KIF1C, RNF19A, BTBD2, SZRD1, MMP25, SCNN1D, KMT2A, CABP1, RAG2, LPO,
REST, ZNF318, SVEP1, MTSS1, TFR2, CT62, GMFG, RNF113A, DOK1, HOXA3, NOTCH4, TNP2, STK3, USE1, CTNNA1, TSC22D2, RO60, WIF1, SETD5, FASN, LCP2, HTR6, CCNK, PRRC2A, SH2D3C,
SH2B1, ITM2C, PRKD1, GRK4
